M.vrp
Caenorhabditis elegans, WormBase anatomy annotations

post-embryonic cell of pedigree M.vrp

Identifier: WBbt:0007195
Parent terms: is a post-embryonic cell

Genes expressed here (4):
- fozi-1 (Formin-homology and zinc finger domains protein 1): WBPaper00028855
- hlh-8 (Twist-related protein): WBPaper00003174
- lin-12 (lin-12/Notch intracellular domain): WBPaper00002277
- mls-2 (Homeobox protein mls-2): WBPaper00026712
